GO term: filamentous growth of a population of unicellular organisms in response to neutral pH
Species: Candida albicans SC5314
Database: Gene Ontology annotations
Description: The process in which a group of unicellular organisms grow in a threadlike, filamentous shape in response to a neutral pH (pH close to 7) stimulus.
Identifier: GO:0036178
Parent terms: is a response to neutral pH; is a filamentous growth of a population of unicellular organisms in response to pH
Aspect: biological process
Evidence codes: IMP mutant phenotype

Genes annotated directly (61):
- VPS22 (ESCRT-II subunit protein): acts upstream of or within, IMP PMID:20581294
- ASC1 (40S ribosomal protein RACK1): acts upstream of or within, IMP PMID:20929924
- GCN4 (amino acid starvation-responsive transcription factor): acts upstream of or within, IMP PMID:15701793
- SRV2 (adenylate cyclase-binding protein): acts upstream of or within, IMP PMID:11325951; IMP PMID:19943905
- BMH1 (14-3-3 family protein): acts upstream of or within, IMP PMID:11754483
- RBR1 (Rbr1p): acts upstream of or within, IMP PMID:15189998
- HGC1 (cyclin): acts upstream of or within, IMP PMID:15071502
- SSY1 (Ssy1p): acts upstream of or within, IMP PMID:14871944
- HGT12 (Hgt12p): acts upstream of or within, IMP PMID:16084700
- MOB2 (Mob2p): acts upstream of or within, IMP PMID:18843050
- MP65 (putative family 17 glucosidase): acts upstream of or within, IMP PMID:17217426
- OLE1 (stearoyl-CoA 9-desaturase): acts upstream of or within, IMP PMID:15184585
- HYM1 (Hym1p): acts upstream of or within, IMP PMID:18843050
- PMT6 (dolichyl-phosphate-mannose-protein mannosyltransferase): acts upstream of or within, IMP PMID:15659169
- VPS20 (ESCRT-III subunit protein): acts upstream of or within, IMP PMID:20581294
- RIM21 (Rim21p): acts upstream of or within, IMP PMID:19230847
- KIC1 (putative serine/threonine protein kinase): acts upstream of or within, IMP PMID:18843050
- CPH2 (Cph2p): acts upstream of or within, IMP PMID:11533231
- KEM1 (chromatin-binding exonuclease): acts upstream of or within, IMP PMID:15183877
- MSS11 (Mss11p): acts upstream of or within, IMP PMID:19734367
- PMT4 (dolichyl-phosphate-mannose-protein mannosyltransferase): acts upstream of or within, IMP PMID:15659169
- INP51 (phosphoinositide 5-phosphatase): acts upstream of or within, IMP PMID:18957583
- SNF7 (ESCRT-III subunit protein): acts upstream of or within, IMP PMID:20581294
- CSH3 (Csh3p): acts upstream of or within, IMP PMID:14756779
- PMT2 (dolichyl-phosphate-mannose-protein mannosyltransferase): acts upstream of or within, IMP PMID:15659169
- TOP2 (DNA topoisomerase 2): acts upstream of or within, IMP PMID:22203422
- ASH1 (DNA-binding transcription repressor): acts upstream of or within, IMP PMID:12446785
- SUR7 (Sur7p): acts upstream of or within, IMP PMID:20433738
- CAALFM_C306700CA (uncharacterized protein): acts upstream of or within, IMP PMID:21414038
- CAALFM_C207290WA (deoxyhypusine monooxygenase): acts upstream of or within, IMP PMID:21414038
- PTC8 (Ptc8p): acts upstream of or within, IMP PMID:19049858
- SSU81 (osmosensor): acts upstream of or within, IMP PMID:16287872
- PGA59 (Pga59p): acts upstream of or within, IMP PMID:19383685
- CCN1 (Ccn1p): acts upstream of or within, IMP PMID:10330142
- SNF2 (SWI/SNF catalytic subunit): acts upstream of or within, IMP PMID:16647065
- CTN3 (carnitine O-acetyltransferase): acts upstream of or within, IMP PMID:15219562
- VPS36 (ESCRT-II subunit protein): acts upstream of or within, IMP PMID:20581294
- KRE5 (Kre5p): acts upstream of or within, IMP PMID:15590817
- CBK1 (serine/threonine protein kinase): acts upstream of or within, IMP PMID:11889116; IMP PMID:18843050
- UME6 (Zn(II)2Cys6 transcription factor UME6): acts upstream of or within, IMP PMID:18216277; IMP PMID:19054126
- RCK2 (serine/threonine protein kinase): acts upstream of or within, IMP PMID:20402792
- RIM9 (Rim9p): acts upstream of or within, IMP PMID:19230847
- SOG2 (Sog2p): acts upstream of or within, IMP PMID:18843050
- EFG1 (KilA-N domain-containing central transcriptional regulator EFG1): acts upstream of or within, IMP PMID:15218092; IMP PMID:11290709
- SFL2 (Sfl2p): acts upstream of or within, IMP PMID:20023067
- SRR1 (Srr1p): acts upstream of or within, IMP PMID:21841121
- VPS28 (ESCRT-I subunit protein): acts upstream of or within, IMP PMID:20581294
- SIT4 (type 2A-related serine/threonine-protein phosphatase): acts upstream of or within, IMP PMID:14731272
- MNN2 (Mnn2p): acts upstream of or within, IMP PMID:16467465
- PSD1 (phosphatidylserine decarboxylase 1): acts upstream of or within, IMP PMID:20132453
- CWT1 (Cwt1p): acts upstream of or within, IMP PMID:19908200
- HGT1 (Hgt1p): acts upstream of or within, IMP PMID:21844307
- CAS4 (Cas4p): acts upstream of or within, IMP PMID:18843050
- NOT4 (CCR4-NOT core ubiquitin-protein ligase subunit): acts upstream of or within, IMP PMID:14702416
- ALS1 (adhesin factor ALS1): acts upstream of or within, IMP PMID:11967069
- RIM101 (alkaline-responsive transcriptional regulator): acts upstream of or within, IMP PMID:20581294; IMP PMID:19230847
- SSK1 (mitogen-activated protein kinase kinase kinase): acts upstream of or within, IMP PMID:10639412
- GPA2 (guanine nucleotide-binding protein subunit alpha): acts upstream of or within, IMP PMID:12477787; IMP PMID:15673611
- GDA1 (guanosine diphosphatase): acts upstream of or within, IMP PMID:12455990
- SWI1 (Swi1p): acts upstream of or within, IMP PMID:16647065
- YAK1 (serine/threonine protein kinase): acts upstream of or within, IMP PMID:18321992
